Gene set: HP_ABNORMALITY_OF_THE_FRONTAL_HAIRLINE
Species: Homo sapiens
Database: MSigDB 2026.2.Hs, Human Phenotype Ontology
Description: Abnormality of the frontal hairline. An anomaly in the placement or shape of the hairline (trichion) on the forehead, that is, the border between skin on the forehead that has head hair and that does not. [https://orcid.org/0000-0002-0736-9199]
Exact source: HP:0000599

Members (228):
MED13L, DLX4, PEX1, HEATR3, H3-3A, STT3A, ZFX, NOTCH2, SLC9A7, EMC1, ADA2, PPP1R15B, NIPBL, PPP1R13L, UBAP2L, RPL15, FRAS1, CNTNAP2, RPS24, COG7, DHX30, RPL9, GMPPA, SMARCB1, MAP3K7,
RPS26, RMP64, H4C5, WSB2, NANS, HIVEP2, ANKRD11, CPOX, MED12, SETD5, AFG2B, JKAMP, POLR1D, TRPM3, ADARB1, CDH1, MED16, RPS19, RPS29, SMC1A, RPS7, SMARCC2, HYOU1, RPL18, RAD21,
SYT1, NUDT2, SLC26A2, TBC1D24, CCNK, RPS20, RHOBTB2, SLC35C1, HSPG2, FGFR3, TAF6, BICRA, KREMEN1, FLNA, PIGG, RPS10, ARX, TSR2, KCNJ8, ERMARD, SPEN, MAN2B1, GDF11, FAT4, TMCO1,
PACS1, PPP1CB, STAG2, IFIH1, RALGAPA1, GTPBP2, ABCC9, TCF12, PRDM13, MAB21L1, BORCS8, RAB18, APC2, GNB2, HDAC8, SOS1, CWC27, TBX15, RPS28, TTC5, ZNF699, KDM1A, SVBP, H1-4, POLR1C,
EBF3, LMX1B, DOCK7, SOX4, RPL8, CAPRIN1, TCOF1, ARID2, GATA1, NELFA, RBL2, PIGB, DEAF1, SLC25A24, RAB3GAP2, ZRSR2, ANKRD17, PGAP1, CDK5, TECPR2, PAN2, ATXN7L3, TRMT10A, RPL27, FKRP,
LETM1, LRPPRC, COG5, DOCK6, CIT, POLR1B, RPS17, EP300, NSD1, ALG11, SMARCD1, PEPD, IGF1, RPL5, ADNP, NOVA2, ARID1A, RPS27, FREM2, PEX6, CPLX1, UGP2, TRIO, KDM6B, MDGA2,
RPL11, KCNN3, TBL1XR1, DPM2, RPS15A, TBX2, PIGA, ZC4H2, MID1, RERE, PIK3C2A, RPL35, SMARCE1, TWIST1, SMARCA4, MAPRE2, FGD1, MEGF8, TWIST2, ZIC1, SIN3A, FRMD4A, SMPD4, MAU2, SPOP,
EFNB1, CTBP1, AIFM1, BRD4, CDC42BPB, SMC3, FGFR2, WNT4, ALX1, DPH2, VPS13B, ASXL1, DPF2, EFEMP1, RPL26, SMARCA2, ALX3, SMO, ASH1L, ERI1, GTF3C3, PIGK, GTPBP1, RPL31, FILIP1,
LRP2, SOX11, ELFN1, AMOTL1, KCNH1, SLC12A6, TBC1D20, HS2ST1, ATP6V1B2, INSR, ARID1B, PRKD1, VPS33A, BRCA1, SETD2, NSD2, CLCN3, LIG4, NBN, JARID2, SH2B1, THOC6, SATB1, CREBBP, INPP4A,
MEIS2, SPECC1L, RPL35A
